pseudouridine synthesis
Canis lupus familiaris, Gene Ontology annotations

The intramolecular conversion of uridine to pseudouridine within an RNA molecule.

Identifier: GO:0001522
Synonyms: pseudouridylation
Parent terms: is a RNA modification
Child terms with annotated genes: rRNA pseudouridine synthesis (8); tRNA pseudouridine synthesis (8); snRNA pseudouridine synthesis (3); mRNA pseudouridine synthesis (9)
Aspect: biological process
Evidence codes: IEA electronic annotation

Genes annotated directly: involved in, IEA (15):
- RPUSD4 (RNA pseudouridine synthase D4)
- NOP10 (NOP10 ribonucleoprotein)
- PUSL1 (pseudouridine synthase like 1)
- TRUB2 (TruB pseudouridine synthase family member 2)
- PUS10 (pseudouridine synthase 10)
- PUS1 (pseudouridine synthase 1)
- NAF1 (nuclear assembly factor 1 ribonucleoprotein)
- RPUSD1 (RNA pseudouridine synthase domain containing 1)
- TRUB1 (TruB pseudouridine synthase family member 1)
- PUS7L (pseudouridine synthase 7 like)
- DKC1 (dyskerin pseudouridine synthase 1)
- RPUSD3 (RNA pseudouridine synthase D3)
- RPUSD2 (RNA pseudouridine synthase domain containing 2)
- PUS3 (pseudouridine synthase 3)
- PUS7 (pseudouridine synthase 7)

Further genes annotated to more specific terms (2):
NHP2 TSR3
